Organism: Gallus gallus
Source: Gene Ontology annotations
Aspect: biological process
Evidence codes: IEA electronic annotation

Genes annotated directly (1):
- FASLG (Fas ligand (TNF superfamily, member 6)): involved in, IEA

GO term: positive regulation of phosphatidylserine exposure on apoptotic cell surface
Any process that activates or increases the frequency, rate or extent of phosphatidylserine exposure on apoptotic cell surface.
Identifier: GO:1905782
Synonyms: positive regulation of externalization of phosphatidylserine; up regulation of externalization of phosphatidylserine; up regulation of phosphatidylserine exposure on apoptotic cell surface; up-regulation of externalization of phosphatidylserine; up-regulation of phosphatidylserine exposure on apoptotic cell surface; upregulation of externalization of phosphatidylserine
Parent terms: is a positive regulation of phospholipid translocation; is a regulation of phosphatidylserine exposure on apoptotic cell surface
Regulates: positively regulates phosphatidylserine exposure on apoptotic cell surface
